# abnormal pancreatic delta cell differentiation

Organism: Mus musculus
Source: Mouse Genome Informatics, Mammalian Phenotype annotations of single-gene genotypes

atypical production of or inability to produce the cells found in the pancreas that secrete somatostatin, and/or accumulation of pancreatic delta cell precursors

Genes whose perturbation gives this phenotype (1):
- Tle3 (transducin-like enhancer of split 3): Tle3<tm1Jcc>/Tle3<tm1Jcc> PMID:22434868

Identifier: MP:0009183
Synonyms: abnormal D cell differentiation; abnormal pancreatic D cell differentiation; abnormal somatostatin-secreting cell differentiation
Parent terms: is a abnormal cell differentiation; is a abnormal pancreatic delta cell morphology; is a abnormal endocrine pancreas development
